CCDC71L (Homo sapiens): relations recorded in MSigDB transcription factor motif sets

CCDC71L has its expression controlled by CEBPA; FOXC1; FOXO4; LEF1; MAZ; POU1F1; POU2F1; SP1; STAT5A; YY1; ZIC1; ZIC2; ZIC3.